# in oligodendrocytes

Organism: Homo sapiens
Source: Enrichr library Enrichr Users Contributed Lists 2020
Set type: gene lists contributed by users
Resource: https://maayanlab.cloud/Enrichr

Genes (984):
AAK1, AAMDC, AAR2, ABCA5, ABCA7, ABCG1, ABCG2, ABHD10, ABHD13, ACAP3, ACBD5, ACER3, ACOX3, ACSL1, ACTR1B, ADAM1A, ADAM8, ADAMTS15, ADAMTSL4, ADGRL3, ADHFE1, ADIPOR1, AFG2B, AGAP1, AGBL3,
AGFG1, AGPAT1, AGRP, AGTPBP1, AHCYL2, AHNAK, AIRN, AKT1S1, AKTIP, ALDH2, ALKBH4, AMDHD2, AMN1, AMOT, ANAPC10, ANKRD11, ANKRD13D, ANKRD26, ANKRD34C, ANO3, AP1G1, AP3S1, APC, APIP, APLF,
AQR, ARB2A, ARFGAP3, ARHGAP21, ARHGAP27, ARHGAP29, ARHGDIB, ARHGEF11, ARHGEF2, ARHGEF40, ARID4B, ARID5A, ARL6, ARMCX2, ARMCX5-GPRASP2, ARRB2, ASCC2, ASPH, ASPHD2, ASPM, ASTN1, ASTN2, ATF7, ATG13, ATP10A,
ATP10B, ATP13A4, ATP2A2, ATP2B1, ATP8A1, ATP9A, ATR, AVEN, AXIN1, B3GNT2, B4GALNT4, BAG6, BAZ2A, BCL9, BCLAF1, BCORL1, BDKRB2, BEND6, BICD1, BIRC8, BIVM, BPTF, BRPF3, BTBD3, BTBD6,
BTRC, C1QTNF5, C2CD2L, C2CD5, C8orf44-SGK3, CAB39, CACNA1H, CACNA2D1, CACNB1, CALCRL, CANT1, CAP1, CAPN15, CASR, CBLB, CBS, CCDC122, CCDC141, CCDC190, CCDC93, CD74, CDC25B, CDC34, CDC42BPA, CDC42EP1,
CDC7, CDCA2, CDCA7L, CDH19, CDK11A, CDK11B, CDK14, CDKL2, CDKN1A, CDKN3, CDPF1, CDS2, CDV3, CELF1, CENPM, CENPN, CEP57L1, CEP72, CERS1, CFLAR, CGREF1, CHAC2, CHD1L, CHFR, CHKB,
CHML, CHTOP, CIRBP, CIZ1, CKLF, CLDN10, CLEC11A, CLEC4D, CLIP1, CLIP4, CLPX, CLTA, CMTM3, CNIH3, CNNM3, CNOT4, CNPY1, CNTN2, CNTN4, COL9A1, COP1, COQ10A, CPEB1, CPNE1, CRADD,
CRISPLD1, CRLF1, CRLF2, CRYAB, CSF1R, CSMD3, CSNK1A1, CSNK1E, CSTF2, CTAGE1, CTAGE15, CTAGE4, CTAGE6, CTAGE8, CTAGE9, CTNND2, CTSA, CUEDC2, CUX1, CWC22, CWF19L1, CYB561D1, CYB5R4, CYLD, DAB2,
DACH2, DAZAP1, DBNDD1, DBT, DCAF11, DCTN1, DCTN4, DCX, DDRGK1, DDX17, DDX23, DEF8, DENND4B, DGCR8, DHRS4, DHRS4L1, DHRS4L2, DHX9, DIAPH3, DIDO1, DIP2B, DISP1, DLG1, DMD, DMRTB1,
DNAAF3, DNAJA1, DNAJB4, DNAJC30, DNM2, DOK3, DONSON, DPCD, DPF2, DPF3, DPH3, DPH3P1, DRC10, DUT, DYRK2, DYSF, E2F3, E2F8, E4F1, EBAG9, ECE2, ECSIT, EDA2R, EDIL3, EFEMP2,
EHMT1, EIF4E2, EIF4ENIF1, ELF2, EMID1, EML4, ENGASE, ENKUR, ENOX1, ENTPD4, ENTPD6, ERC2, ERI2, ERICH6, ERP27, ETFBKMT, ETFRF1, ETV3, EVA1C, EVI2A, EVL, EXO5, EXOC1, EXOC6, EZH2,
EZR, FAABTP, FAM110B, FAM135A, FAM13C, FAM168A, FAM178B, FAM204A, FAM20B, FAM219A, FAM241B, FANCI, FANCL, FASTKD3, FBLN1, FBRS, FBXL5, FBXO3, FBXO7, FBXW5, FCER1G, FCHO1, FEN1, FERMT3, FGF14,
FGFR2, FHIT, FHOD3, FIBP, FKRP, FLVCR1, FN1, FNBP1, FOXRED1, FREM2, FRMD6, FUBP1, FURIN, FUS, FXR1, FXYD2, FXYD5, G3BP2, GAB2, GAB4, GABPA, GABRB3, GADD45GIP1, GALK2, GALNT6,
GALNT7, GAS2, GATAD2A, GATAD2B, GCHFR, GDF1, GEMIN5, GET4, GFM2, GFRA1, GIGYF1, GJA4, GK5, GLCCI1, GLRB, GNA12, GNE, GNG3, GNPDA2, GON7, GOPC, GPAM, GPATCH2, GPR173, GPR85,
GPRASP2, GPSM1, GRIA2, GRIFIN, GRM7, GRTP1, GSK3B, GTF2I, GTF2IRD1, GUK1, GYPC, H6PD, HAP1, HARS2, HCN3, HDAC10, HDGFL2, HEMK2, HEXIM2, HIF1A, HIGD1A, HMG20B, HMGA1, HNRNPC, HNRNPCL1,
HNRNPCL2, HNRNPCL4, HPS4, HRAS, HS6ST2, HTR3A, HYAL1, IFFO1, IFT122, IFT25, IGSF1, IGSF21, IKBIP, IKBKB, IL15RA, IL17RB, IL18BP, IL1R2, IL34, ILF3, INO80B, INSIG2, INTS3, INTS6L, IPMK,
ITGA2, ITGA3, ITIH5, JADE1, JADE3, JDP2, JMJD1C, JPX, KANSL1, KANSL1L, KANSL2, KAT5, KAZALD1, KBTBD3, KCMF1, KCNIP2, KCNK10, KCNK2, KCNMA1, KCNN2, KEAP1, KHK, KIF13B, KIF18A, KIT,
KLF16, KLHDC3, KLHL22, KTN1, KXD1, LAPTM5, LARP4B, LARS2, LCMT2, LCN2, LCP1, LDB1, LGI2, LIG3, LIMK1, LIN7B, LINGO4, LIPT2, LMO3, LMTK1, LONRF1, LPIN1, LRCH3, LRCH4, LRIF1,
LRMDA, LRRC56, LRRC57, LRRC75A, LRRC8D, LRRCC1, LRRFIP1, LRRTM4, LRSAM1, LSM12, LSM4, LSP1, LUC7L2, LURAP1, LY6E, LY6H, LY96, LZIC, MADD, MANEA, MAP3K11, MAP3K4, MAPDA, MAPK10, MAPK6,
MAPK8, MARK2, MAST1, MAST3, MATK, MAVS, MBD4, MDN1, MED12L, MED13, MED15, MEDAG, MEF2D, MEGF9, MEIS2, MELK, MEN1, METAP1D, METTL18, MFRP, MIA2, MIDN, MIER1, MINDY4, MKI67,
MKNK1, MLH1, MOAP1, MOB2, MORN1, MOSPD1, MOSPD3, MPHOSPH9, MPI, MPP7, MPV17L, MRPL18, MSANTD3-TMEFF1, MTA3, MTDH, MTG2, MTHFD2L, MTRF1L, MTRR, MTURN, MYADM, MYO18A, N4BP2, NABP2, NADK2,
NAPEPLD, NAT14, NBEA, NCAPG2, NDC80, NEK6, NELFB, NEMP2, NEO1, NETO2, NF2, NFAT5, NFKBIE, NFYC, NIN, NLGN1, NLRC5, NMI, NOL8, NOL9, NOXO1, NPFF, NPHP1, NPM3, NPNT,
NPR2, NPRL3, NPY, NR1H3, NRBP1, NRDE2, NRXN1, NSD3, NSUN3, NT5DC1, NT5M, NTHL1, NTM, NUDT13, NUDT14, NUMB, NUP43, NUP98, NXT2, OARD1, OBSL1, OGT, OLFM2, ORC2, OSBPL10,
OXSR1, P2RX7, P2RY12, P3H2, PAFAH2, PAK3, PALM, PANK4, PARP12, PARP16, PARP6, PARS2, PARVG, PATL1, PATZ1, PAXBP1, PBRM1, PBX1, PCDH7, PCDH8, PCDH9, PCDHB14, PCDHB15, PCGF2, PCMT1,
PCNP, PCNT, PDE2A, PDE3B, PDE4DIP, PDE7B, PDE8B, PDS5B, PER1, PER3, PEX12, PEX3, PFN4, PGGT1B, PHF21B, PHF23, PHF7, PHKB, PHLPP2, PHTF1, PIAS3, PIAS4, PICALM, PICK1, PIGA,
PIGO, PIGW, PIGZ, PIK3CA, PLA2G4A, PLA2G6, PLCB4, PLP1, PLPP5, PLSCR3, PLXNB2, PNKD, POLD4, POLM, POLR3GL, POMGNT2, POU6F1, PPCDC, PPFIA3, PPP1R16B, PPP2R2C, PPP4R3A, PQBP1, PRDM7, PRDM9,
PREPL, PRKAB1, PRKAG2, PRKG1, PRKX, PRKY, PRM1, PROKR1, PRP4K, PRPH, PRR5, PRUNE1, PSMD5, PSMG1, PTPRD, PTPRU, PWWP2A, RAB15, RAB28, RAB3D, RAB3IP, RAD1, RAD23A, RAD52, RAD9B,
RALGAPA2, RAMP2, RANGRF, RAP1GAP2, RAP1GDS1, RASAL2, RBM3, RBMS1, RCCD1, RCOR3, RCVRN, RECK, REPIN1, REST, RETREG2, RETSAT, REV1, RFFL, RFX2, RHBDL2, RIIAD1, RMP64, RNF10, RNF141, RNF144A,
RNF169, RNF170, RNF180, RNF181, RNF25, RNF44, RNF6, RNH1, RNPC3, RNU11, RPAP1, RPS6KA3, RPS6KB2, RRAS, RSPRY1, RTEL1, RTKN, SAMD10, SAMD5, SAMD8, SAMHD1, SAXO6, SCAF4, SCN3B, SCYL2,
SCYL3, SDR42E1, SEC14L5, SEC16A, SEC24A, SELENBP1, SEMA4A, SEMA4B, SEMA4G, SENP2, SENP3, SENP5, SESN2, SFTPC, SGK2, SGK3, SH2B2, SH2B3, SH2D5, SHROOM2, SKIL, SLC11A2, SLC25A14, SLC25A18, SLC25A22,
SLC25A44, SLC30A4, SLC36A4, SLC39A11, SLC39A13, SLC43A2, SLC44A2, SLC45A4, SLC46A3, SLC4A3, SLC75A1, SLC7A6, SLC9D1, SLITRK2, SLITRK3, SMARCA1, SMC6, SMCR8, SMIM19, SMTN, SNAPC5, SNHG10, SNORD32A, SNORD35B, SNX12,
SNX14, SNX16, SNX21, SNX32, SNX6, SOCS2, SON, SOWAHC, SPAG1, SPARC, SPATS2, SPHK1, SPRED3, SPRY1, SQSTM1, SRBD1, SRCIN1, SREBF1, SRRD, SRRT, SRSF11, SSTR2, ST6GALNAC6, ST8SIA3, STAG2,
STAM, STARD13, STAT1, STAT5A, STK35, STOX1, STRBP, STX3, STXBP2, STXBP5, SUCO, SUN1, SURF2, SYNCRIP, SYNJ1, SYNJ2, SZRD1, TACC1, TACO1, TAF11, TAF9, TANC1, TANC2, TANGO2, TARS2,
TBC1D24, TBC1D8B, TBCE, TBKBP1, TCAF2, TCAF2C, TCEAL3, TCEAL5, TCERG1, TCF19, TCF3, TCF4, TCF7L2, TEAD3, TFEB, TFG, TFPI, THOC6, THYN1, TIMM10B, TIMP4, TINF2, TIPE1, TIRAP, TJAP1,
TK2, TLE4, TLE6, TMCO1, TMEFF1, TMEM14A, TMEM176B, TMEM198B, TMEM219, TMEM8B, TMPO, TMPPE, TMTC1, TOM1L2, TOMM40, TOP3A, TOR1AIP1, TOX3, TPD52L2, TPTEP2-CSNK1E, TPX2, TRA2A, TRA2B, TRABD, TRAFD1,
TRAPPC8, TRIM2, TRIM23, TRIM24, TRIM3, TRIM45, TRIP10, TRIQK, TRIT1, TRMT2A, TRUB2, TSKU, TSPAN33, TSPAN4, TSPAN9, TTBK2, TTC12, TTC17, TTC19, TTC21B, TTC28, TTC39A, TTC9C, TTPA, TUBE1,
TUBGCP2, TULP4, TYK2, TYW5, TZMP1, UACA, UAP1, UBE2I, UBE2T, UBE2V2, UBE3A, UBE4A, UBOX5, UBR3, UBTF, UCMA, ULBP1, ULBP2, ULBP3, UNC119, UNC5C, UPP1, URGCP, USE1, USF2,
USF3, USP15, UVSSA, VAMP4, VASP, VEGFA, VMP1, VPS54, VRK1, VRK2, VWA1, WAC, WAPL, WDFY2, WDR19, WDR20, WDR25, WDR3, WFDC12, WHAMM, WIPI2, WNK1, WTAP, XIAP, XIST,
XKR6, XPO5, XPO6, XRCC4, YOD1, YTHDC1, ZBED3, ZBED5, ZBTB12, ZBTB16, ZBTB18, ZBTB20, ZBTB21, ZBTB3, ZBTB33, ZBTB34, ZBTB37, ZBTB40, ZC3H13, ZCCHC17, ZCWPW1, ZDHHC23, ZDHHC24, ZEB1, ZEB2,
ZFP41, ZFPL1, ZFPM1, ZHX3, ZIC5, ZKSCAN5, ZMYND11, ZMYND8, ZSCAN2
